Organism: Drosophila melanogaster
Source: Gene Ontology annotations
Aspect: biological process
Evidence codes: IMP mutant phenotype

Genes annotated directly (1):
- lz (lozenge): involved in, IMP PMID:16176949

Further genes annotated to more specific terms (2):
- gcm (glial cells missing)
- gcm2 (gcm2)

GO term: embryonic hemocyte differentiation
The process in which a relatively unspecialized cell derived from the embryonic head mesoderm acquires the specialized features of a mature hemocyte. Hemocytes are blood cells associated with a hemocoel (the cavity containing most of the major organs of the arthropod body) which are involved in defense and clotting of hemolymph, but not involved in transport of oxygen.
Identifier: GO:0035163
Synonyms: embryonic arthropod blood cell differentiation; embryonic hemocyte cell differentiation
Parent terms: is a hemocyte differentiation; part of embryonic hemopoiesis
Child terms with annotated genes: embryonic crystal cell differentiation (3)
